Relations of Homo sapiens ARFGEF2 in MSigDB transcription factor motif sets, through Pathway Commons

ARFGEF2 has its expression controlled by ETS2; HNF4A; NR2F2; PITX2; PPARA; RFX1.